# PD229336

Organism: Homo sapiens
Source: Probes & Drugs

Targets (5):
- DNAB: biochemical pActivity 4.66
- LAP (Laryngeal adductor paralysis): biochemical pActivity 4.21
- MAPK1 (mitogen-activated protein kinase 1): biochemical pActivity 4.8
- MAPT (microtubule associated protein tau): biochemical pActivity 4.4
- RAD51 (RAD51 recombinase): biochemical pActivity 5.79
